# Nodal rhythm disorder

Organism: Homo sapiens
Source: DisGeNET, curated associations
Class: Disease or Syndrome

Associated genes (11):
- SCN3B (sodium voltage-gated channel beta subunit 3): score 0.50; CLINGEN; 11 papers
- CACNA2D1 (calcium voltage-gated channel auxiliary subunit alpha2delta 1): score 0.30; CLINGEN; 4 papers
- CACNB2 (calcium voltage-gated channel auxiliary subunit beta 2): score 0.30; CLINGEN; 6 papers
- KCND3 (potassium voltage-gated channel subfamily D member 3): score 0.30; CLINGEN; 5 papers
- KCNJ8 (potassium inwardly rectifying channel subfamily J member 8): score 0.30; CLINGEN; 6 papers
- PKP2 (plakophilin 2): score 0.30; CLINGEN; 8 papers
- SCN1B (sodium voltage-gated channel beta subunit 1): score 0.30; CLINGEN; 7 papers
- SCN2B (sodium voltage-gated channel beta subunit 2): score 0.30; CLINGEN; 5 papers
- SCN10A (sodium voltage-gated channel alpha subunit 10): score 0.30; CLINGEN; 8 papers
- HCN4 (hyperpolarization activated cyclic nucleotide gated potassium channel 4): score 0.30; CLINGEN; 4 papers
- GPD1L (glycerol-3-phosphate dehydrogenase 1 like): score 0.30; CLINGEN; 3 papers

UMLS: C0264893
